microRNA set: NONHSAG003936
Species: Homo sapiens
Database: miEAA, NPInter mature

microRNAs (4):
- hsa-miR-7153-5p
- hsa-miR-370-3p
- hsa-miR-146a-3p
- hsa-miR-146b-5p
